SERTAD3 (Homo sapiens): relations recorded in MSigDB transcription factor motif sets

SERTAD3 has its expression controlled by CREB1; FOXO4; MAZ; SMAD1; SP1; STAT5B.